# smooth muscle

Organism: Homo sapiens
Source: Harmonizome dataset TISSUES Text-mining Tissue Protein Expression Evidence Scores
Set type: tissue
Association: protein-tissue associations from automated text-mining of biomedical literature
Measurement: association by text-mining

Muscle tissue that lacks cross striations, that is made up of elongated spindle-shaped cells having a central nucleus, and that is found in vertebrate visceral structures (as the stomach and bladder) as thin sheets performing functions not subject to conscious control by the mind and in all or most of the musculature of invertebrates other than arthropods. (BRENDA Tissue and Enzyme Source Ontology, BTO_0001260)

Genes (1646):
CALD1, MYLK, TGFB1, EDN1, KNG1, FN1, TAGLN, MYH11, NPR1, GUCY2C, TAC1, CD34, MYOCD, PDGFB, CALM3, CALM2, CALM1, NOS3, PCNA, EDNRA, MMP2, DNAH8, SRF, KCNMA1, PDE5A,
FGF2, TPM1, HBA1, SMTN, HBA2, CD68, AKT1, CCN2, APOE, SMAD2, OXTR, MMP9, ACE, PGR, CSN3, IL1B, ESR1, PPP1R14A, VIP, NPPA, CALCA, GJA1, MYL12A, PPP1R12A, PTGS2,
JUN, ADCY2, DECR1, IGF1, CCL2, VWF, SMAD3, TIMP1, ELN, F8, INS, TNF, CDH1, NOX1, TP53, SPP1, NOTCH3, VCL, CAV1, TNC, SOD2, NOTCH4, NPY, PGF, PDGFRB,
TACR2, MAPK3, CNN1, ADM, REN, MYLK3, PDGFA, VEGFA, SRC, NPS, ACTA2, SERPINE1, TRPC1, PPARG, CCND1, FOS, FGF1, P2RX1, NOX4, NPPC, VCAM1, HBEGF, PSMC6, TIMP2, KCNJ8,
ENO2, TRPC6, MMP1, KRT7, EDN3, VCAN, RYR1, F3, MBTPS1, PRKG1, CAT, PTGIR, EDA, S100A4, AGTR1, HMOX1, MGAM, PLG, PLA2G1B, ICAM1, SYP, KRT5, LDLR, MLANA, PDE4A,
ACTG1, SMAD7, ALB, PDGFRA, ABCC8, MLN, IL6, KRT14, EGFR, KIT, KRT8, TRPC4, MME, THBS1, CD44, AVP, NOS2, TACR1, CASP3, BGN, F2R, CCK, ADRB2, GRP, PTGDS,
ANO1, PXN, RAC1, MB, RAC3, UTS2, DCN, ACTB, MLNR, KCNA5, AAAS, CDK2, SEBOX, GLB1, TBXA2R, CYBA, ALPL, ALPP, CASK, DNTT, ALPG, ROCK2, TRPC7, MTOR, KCNJ11,
STAT3, AOC2, ANGPT1, ACHE, THY1, ACTG2, DNM2, ADRA1D, MAPK14, MGP, PTHLH, BMPR2, CDKN1A, AR, EGR1, ADRA1A, SLC8A1, LOX, TRPV1, GJA4, CMA1, MYL6, EDNRB, TSC2, TRPC3,
ROCK1, NES, PLAU, FLT1, AOC3, KDR, NTS, ESR2, KLF5, F2RL1, S1PR2, MMP14, TGFB2, CDK4, PTGS1, NGF, TGFBR2, GAL, STIM1, OLR1, HRH1, ILK, SST, ACTA1, CDKN1B,
PTGER4, MAPK8, CDH5, NPR3, PLAT, TGFB3, BAX, CHRM3, NR3C2, ROCK1P1, PPARA, BMP2, MRTFA, RYR3, TGFBR1, PTGIS, TBX1, NT5E, JAK2, NOTCH1, HTR3A, MYH9, SERPINH1, NFKBIA, PLN,
MYOG, TRPC5, ORAI1, CSRP2, PTEN, BMP4, HIF1A, P2RY2, MMP3, TPM2, CTH, DMD, GFAP, MEOX2, GJC1, ADAM33, HMGCR, COL1A2, ALK, IGFBP5, MRTFB, GJA5, CYP2J2, COL4A6, KLF4,
IGF1R, RPS6KB1, PTH, MCAM, GNAQ, MYOD1, VASP, SLC25A16, TRPV4, AGT, RUNX2, RB1, TLR4, ADRA1B, FGFR1, CREB1, RGS5, FBN1, AGER, KRT20, TIMP3, MIB1, COL1A1, ATP2A2, JAG1,
CXCL8, KCNN4, MIR145, ITPR1, WT1, DES, AKR1B1, KCNA2, TH, IL1A, CLCN3, TBXAS1, ARHGEF12, MKI67, RGS2, TRPM4, APOB, GAS6, MMP13, P2RX3, ITPR3, CALCRL, KCNMB1, ANG, PTPN11,
SLC18A3, TACR3, NFAT5, ANGPT2, ECE1, PTGES, RAMP1, TSPO, PDE3A, SPARC, BCHE, ANXA5, IL13, SMAD4, HRAS, FH, CRP, GAPDH, MMP7, STAT6, NFATC3, NGFR, EDN2, ITGA2, PLCG1,
TBX18, ADRB3, SCARB1, CAV3, CDH2, SHH, GATA6, CTNNBIP1, PURB, PTPN3, PDE4D, CALB2, NOS1, ZHX2, KRT18, BMP7, CYSLTR2, CD36, CCL11, GSN, PCLAF, ESAM, PLA2G4A, BDKRB1, SCARB2,
GAST, TRPM7, KCNQ5, ATP2B1, COMT, KRT19, CBS, B3GAT1, ERBB2, KCNN3, RYR2, THBD, UCN, TNFRSF11B, EIF2AK3, MED12, CCN1, NCAM1, ACE2, STAT1, PDPN, MYH10, IRS1, ATP6AP2, P2RX2,
CRH, GPER1, IRAG1, NMU, PDGFC, GATA4, SDC2, ENTPD2, FGFR2, CXCL12, SOD3, HSPA4, APLNR, TP63, TRPM8, CAV2, CREG1, PYGM, PYGB, SEPSECS, RNASEH2A, PYGL, MYEF2, HMGA2, NR3C1,
CHGA, ATP11A, KAT5, CCR2, MPO, TFPI, SMTNL1, ELANE, UTS2R, NOX5, LEP, CNR1, PTGFR, TTN, PDE1A, BGLAP, CDKN2A, MSX2, CDC42, BDKRB2, RAC2, FBLN5, SYNM, TFE3, ISL1,
CRIP2, PROM1, GSTA4, DBH, RBMS1, GSTA1, S1PR3, GSTA2, TNNT2, MYLK2, GOT2, DAPK3, COL4A5, GSTA3, IGFBP2, PDGFD, CSF2, AXL, TNS1, EPHX2, LYZ, TAC3, BCL2, HMOX2, SPHK1,
INSR, GNA11, DUOX1, HABP2, S1PR1, AHSG, GOT1, IGFBP3, TJP1, RAMP2, LPA, CRHR2, NLE1, CHAT, CD4, ADRB1, GCG, SORL1, RBPJ, SELE, GNA15, RPIA, GLMN, IGFBP4, KCNQ4,
MAP2K1, DDR2, CLEC2A, CDH11, GJB6, GRK2, RGS4, PDE1C, NFE2L2, DUOX2, MET, CHRM2, ADCYAP1, CDH13, HAS2, NPTXR, SMPD2, NKX2-5, CD47, NDUFB9, SUCLG2, KCNIP4, SERPINC1, HPGD, CD40LG,
FASLG, FOXO4, TGM2, MAPK1, AIF1, BCL2L1, MIR21, CTTN, FGF10, PGM5, MMP12, CCKAR, GNRH1, GPX1, CX3CL1, COL3A1, LMOD1, CASR, PLCL1, PTCH1, LUM, CTSS, CD38, HRH2, PYY,
KCNJ2, CASP8, NR4A3, TLR2, LPP, GPX4, TRPA1, HM13, PTK2, PAK1, SP1, ADA, LGALS3, CD79A, MDM2, SGCD, CRHR1, IGF2, GPX5, CCL5, NR1I2, PTGER3, PTK2B, ITGB1, P2RX4,
APOA1, CD163, MYH6, ORAI3, HDAC9, SAR1A, CSK, UTRN, NF1, TIE1, C5AR1, MCAT, EFNB2, ABCC9, GRB2, ACP3, ABCA1, SIRPA, CXCL10, MFN2, CSN1S1, ITGAM, POTEI, VIM, RGCC,
PTPA, S100A9, ACT, PPIA, P2RX7, CD40, KERA, VIPR1, VDR, CLCA1, ARHGDIA, POTEF, UPK3A, HEY2, FKBP1A, PPIG, CTSD, RLN2, RETN, P2RY6, HDAC8, PKN1, PTH1R, TSC1, IGFBP1,
NPPB, MSN, EWSR1, PARP1, LGALS1, IL4, IFITM1, POMC, MPRIP, KCNAB1, ENTPD1, LPL, CA2, H3-7, AASDHPPT, KLK1, GZMM, H3-3B, H3-3A, HAVCR1, PTPRC, PTPN12, CLCA4, KL, CX3CR1,
LYVE1, PIP, CXCL16, RAP2B, RAB1B, SIRT1, FUT4, RXFP1, MYL9, BHLHE22, IGFBP7, ARF3, ITGA5, HEY1, SDC4, EPM2A, PDYN, CACNA1H, TYRO3, MTO1, SLC6A4, NOG, SELP, RBP1, FGF7,
CLCA2, LAMB2, MEF2A, NMB, IL10, SKP2, TYMP, NPR2, HDAC4, S100A11, ANXA6, BIRC5, CSRP1, AQP1, ADO, ETS1, AEBP1, TIMP4, EFEMP2, ENG, PLCB3, GDNF, LAP3, SLC2A1, PDE3B,
B3GALT4, GHRL, CFL2, ARRB2, ORAI2, GIT1, TF, RAMP3, TERT, PLA2G10, AVPR1A, BSG, PLA2G2A, TG, SERPIND1, CYP20A1, GSK3B, CASQ1, CCL13, MIF, SOX9, OSM, HSP90AA1, CASQ2, SNAI1,
GLI1, CAMK2G, DAG1, FST, KCNJ12, PTPRD, NANOG, CAVIN1, KLF10, MYF5, VEGFC, KITLG, HTR1A, ACVRL1, MBP, PPM1M, HSPD1, SFTPC, MECOM, DLL4, PRDM6, SOX10, AGTRAP, BEST3, MYL2,
KCNK4, IVL, ID1, TNFRSF1A, AQP5, ZEB1, MEF2C, PALLD, MAP2K3, FSCN1, ADGRL4, CEBPD, ALOX5, ANXA7, EIF4EBP1, CARD17P, ADAMTS7, SERPINE2, GCH1, FSCN3, CADM1, TSLP, CFTR, AGTR2, ACTC1,
LTBP1, EPHB4, AKR1C3, IL18, THBS2, HAS1, ADORA1, FSCN2, HAS3, PI3, BDNF, CNOT2, DUSP1, FTH1, SP7, MNX1, BCAR1, PTBP1, MITF, LEPR, HPSE, F2, TRPV2, IKBKB, PPY,
DCBLD2, CYSLTR1, ID2, SACS, AREG, ANO2, NID1, KCNA6, PFN1, NRP1, KRT15, TUBA1A, HSD11B2, RGS16, ANXA2, ATIC, PDE4B, SP8, P4HB, ARHGAP35, RFC2, PAPPA, CABIN1, BMPR1A, PROS1,
ARHGEF1, FTL, KLK3, PAX2, KCNB2, MMP8, EHMT1, CKLF, ITGB3, LMOD2, GRK5, SSPN, ELAVL1, NAB2, RIPK4, FLT4, CASP9, HADHB, CREBBP, SLC24A3, ITGAV, ODC1, FBLN2, FURIN, NANP,
HDAC2, PKD1, ARHGEF25, MAPK9, CCN4, CRYAB, CALR, KCNA4, CD99, PDCD4, YME1L1, CDK1, MAPK7, MUC6, HTR1F, LMNA, ITGA1, SGCZ, ADAM17, S100A6, TRPM3, SERPINB1, ID3, RETNLB, AMHR2,
HDGF, DICER1, TWIST1, KCNA1, NTF3, TYK2, ITGA4, ITCH, UBA52, EGFL6, FBLN1, CRHBP, DLL1, TNFSF10, S100G, HGF, DPP4, HSD11B1, PPARD, NFATC1, PTPN1, IGFBP6, SYNPO2, LIPA, RELA,
TMEM38A, RGS3, ANK1, TCF21, CIB1, RBPMS2, NEXN, JAZF1, RAPGEF3, RHOB, VEGFB, TSHZ3, PNOC, HADHA, PTAFR, MMP16, SLC6A7, IRF1, MYBL2, YY1, ITGA8, CACNA1S, SOCS3, FAT1, TXN,
SGCA, LSM1, STIM2, CST3, SGCG, MPST, EZR, F7, ASIC1, ACKR5, G6PD, UTS2B, RAVER1, PNMA2, HSPB6, HTR4, SMURF2, CYP11B2, IBSP, CYP1B1, RCC1, FOSL1, FOXO1, CACNA1G, SOX2,
CORIN, AFP, RXFP2, CTF1, SGCE, INHA, PANX1, NKX2-1, CCR5, RAP1A, NFKBIB, CTNNB1, NEB, KCNK10, MYD88, GPR68, PLD2, HSD17B1P1, SERPINA4, ITGA2B, CXCL1, SDC1, KCNAB3, ABCG1, SLC22A3,
PF4, IL17A, TGFBR3, FGF23, CCR3, PIK3CG, KRAS, SMAD6, PPM1G, RDX, FYN, FLNA, LIMK2, WNT7B, CS, VEGFD, CRABP2, NOXA1, CEBPB, F10, HMGB1, CDX2, RET, CDK6, SYK,
SERPINB2, NAMPT, NOTCH2, CTSB, PFN4, NLRP12, CACNA1C, HLA-C, MYB, MYC, KCNQ1, CXCR2, CDKN1C, SCPEP1, PPP1CB, CRIP1, S100P, TPM3, RTKN, CAST, GHSR, CDK5RAP1, ANPEP, PKM, ENPP1,
PTGES2, AKT2, REL, S100B, ACOT7, MUC5B, MESP1, ZYX, STK11, PLCB1, PFN2, PDE7A, SARS1, MYO5A, HOXA10, EPOR, AHR, FBN2, ACVR1B, TAP1, CSH1, PIDD1, PDE11A, FXYD1, BTC,
ADCY6, ARRB1, KLKB1, SSTR3, COL18A1, GJB2, FBXO17, NOTCH2NLA, PAX3, YBX1, SLC20A2, CAMK2B, IL19, PRKCA, GABBR1, NRAS, EIF4E, SLC8A2, IL5, DKK1, VASN, LTC4S, GPR135, SYNPO, CCKBR,
SMO, PLA2G6, MARCKS, NEUROD1, CCL3, ADAM8, HTR2C, SDF4, FOXC2, NR4A1, ATP4A, POSTN, MAP4, HDAC5, ETV5, MAP2, FGF9, FOXF1, CCN3, SPEG, RND3, NDUFA12, OGT, PKD2, TNFRSF12A,
MYO1A, PROK1, KMT2A, GLRA4, CLDN7, HK1, WNT1, TLR3, TOR2A, NR1H4, ATP2A1, KCNK2, PDE1B, SCN5A, KLF2, JAG2, FHL2, WFDC2, MUC1, CYP2E1, ATF2, PTGER2, PLCD1, ARID1A, YWHAG,
DDX52, LNPEP, RND1, MUC2, KCNAB2, NOX3, SERPINA12, ELAVL3, EREG, SLCO2A1, TRPM6, GPR79P, CRK, RPS6, SLC9A1, PSENEN, MFGE8, AKAP13, POPDC1, ATP12A, DDIT3, RPE65, SPON1, TNNI3, TBK1,
KRT4, CA9, OGN, TPM4, IL17B, ARB2A, F9, CCT7, MMP25, FOXP2, AIRE, ECE2, WNT3A, PPBP, CYGB, TNFRSF1B, KCNQ2, ARG1, SOAT1, NPHS1, OXT, CSRP3, SGCB, GLI2, ADAM10,
XBP1, TRPV3, ASIC2, CHRNA4, CSH2, APP, SREBF2, ADRA2C, ASB2, BCAN, PPP1R1A, FAAH, KRT17, KCNC4, ADIPOR1, AZU1, HSD3B1, HAND1, IL1RN, C3AR1, CXCR4, ATP2B4, CLDN1, HOXB7, ADAM19,
TPH1, GGTLC2, CTSA, HYLS1, CLIC4, AK6, COL19A1, KRT13, BMP6, PRKD1, OCLN, MIXL1, TMSB4X, SREBF1, IHH, ADAM15, CXCR6, RTN4, SMUG1, PROKR1, LIPG, PKLR, CCNB1, CLDN5, TNFSF13B,
TCF4, RHOA, NT5C1B, STK4, KCNC1, ADIPOR2, LPAR2, WTAP, DDR1, S100A13, CCL7, IFNB1, PRL, WNT7A, FGFR4, TRIM23, ENPP2, MAMSTR, SRI, CD63, ASPSCR1, EPO, RCAN1, SCARF1, SLC12A6,
JAK1, HDC, CYP1A1, PIK3CA, IL11, PTPRO, MAP4K5, LCK, MCM8, PTN, SCG2, ACAN, CXCL5, DDOST, PDE9A, NT5C1A, CXCR1, MAPKAP1, CTSK, MPV17, ADAMTS1, MLIP, PLPP3, PTPRU, HHIP,
MS4A3, LMCD1, DDAH1, CYP2B6, ANXA1, KCNN1, APLN, DIAPH1, NIBAN1, SLC4A7, ARPC5, CD9, CD59, HDAC3, SSTR4, PLIN2, PAX7, ADH1A, SLC45A2, SIK1, SPAG7, NQO1, HDAC1, PLAA, BRD4,
JUNB, RACK1, ERBB4, LTB4R, ADORA2A, CD55, CETP, IL22RA1, PRP4K, MEF2D, MYH1, PCNP, JUP, PPP3CB, PROX1, HAND2, ADRA2B, PRAC1, MAPT, ZEB2, AIF1L, NPHS2, TLK1, PPP1CA, CCR1,
TAS2R10, CYS1, MYOC, E2F1, FBL, WNT5A, ANO8, ATR, CXCR3, IFNA1, CSF1R, FOSB, AMY2A, CXCL11, IRF6, S100A2, RRAD, PLEK, CKM, RPS6KA5, TRPM5, CRYZ, NR0B2, ADAM12, TPCN2,
TMEM11, SCN9A, ATF1, MLX, SKI, NOL3, TRH, KLF15, MSX1, SAA4, EGLN2, FMOD, MMD, C1GALT1C1, NDST1, NRTN, BECN1, NR2F2, FERMT2, CD24, PDE4C, HNF4A, TSPAN13, FBXL20, PLGLB1,
NOXO1, SNAI2, ANKRD1, APOA2, SGK1, PPP3CA, S100A12, ENPEP, MAOA, CYP26A1, SOCS2, PROCR, ACTR5, EMD, FHL1, CNN3, CCND2, BCAM, IL1R1, PMEL, PGC, CHI3L1, COMP, SERPINF2, PDLIM5,
CAPN6, RND2, FBLL1, CALCB, COG2, WFDC1, NTSR1, IL2, EGLN1, UPK2, NKX3-2, PRKD3, NONO, SSTR5, MCM6, SLC12A1, TFAM, KCNH2, S1PR4, GAA, MPIG6B, PLK4, SMPD3, KRT3, OPRM1,
STAT2, ASS1, MIR221, PRKCB, RAP1B, TYR, DROSHA, PFKM, COL4A1, MMP10, ANO4, SRD5A1, GUSB, ACTN1, SMARCB1, PAEP, LAMA5, LSM5, CHKA, DLK1, CTHRC1, ETV4, MARK3, SRSF5, SFRP1,
PODN, GJD3, SEPTIN4, PNPLA2, RARS1, VLDLR, TFPI2, CPA6, PRDX1, MTMR6, PPP1R12B, TAGLN2, NCEH1, HRH3, AKAP1, SNX21, RLBP1, ADORA3, ATP2B2, HSH2D, ZNF699, KCNJ4, RUNX1, ADRA2A, MAPK11,
ARPC2, DSP, ELP4, HSP90B1, NMBR, ITLN1, MMUT, HPGDS, ERAS, DPT, TNFSF4, PAX6, PROK2, DMPK, RPRD1B, LTBP2, MARK2, SFPQ, ALDH2, CCDC69, PTGER1, PPP1CC, GUCY1B1, ATF4, SUZ12,
NHERF1, SRL, S1PR5, SLC25A19, GADD45A, TRAF6, GGT1, MAP2K6, SMARCA4, GNA14, SGSM3, CRLF2, SSTR1, TAT, ARG2, MAP3K5, PLA2G2D, FMN1, INIP, ERN1, IAPP, F2RL3, CAPN2, MYOF, CPB1,
AKAP12, STX8, RASA1, HDX, TBX5, PRSS38, ADH5, MLH1, KAT2B, FAM9A, CKB, CTSG, RGS12, CLEC2B, GLP1R, FGF8, FBXO32, PTS, HOXA4, AFAP1, WDR20, HHAT, AFAP1L1, AFAP1L2, THRSP,
DGKA, DGKE, MMEL1, NDRG4, RASL11B, SLC9B2, GSS, BBC3, MOSPD3, NOSIP, HOXA6, P4HA1, P4HA2, XPNPEP3, MAP3K9, SELENOT, CDX1, UCN3, FANCL, PRR11, ARPC5L, USF2, NFE2L1, INPP1, KPNA4,
XPNPEP2, GRAP2, SARDH, GRK4, MCRIP2, C12orf57, CPA2, SVIL, KLF11, RGS8, MTX1, ATP2C1, SUPT20H, CLCN4, AAMP, SLC7A8, MMP26, CDX4, SQSTM1, MYBL1, HDAC6, H1-10, CEACAM1, IRS2, HOXD9,
CCDC80, STC2, KPNB1, KPNA3, CASS4, SLC35G5, RRAS2, MS4A1, DGKZ, IGBP1, CA4, SCN3B, TACC3, KIR2DL4, ERP29, HOXA9, SLC29A2, MYO1C, ITGA7, COL21A1, SEC14L2, HSPH1, RALB, SLC36A1, LTA4H,
ADGRE5, CNGA2, CACNB3, ADORA2B, TRAF2, HBE1, ANGPTL6, BTAF1, P2RY1, RALGDS, P4HTM, GSTP1, COL4A2, BCAT1, ATP5PF, SRSF1, PMPCA, HCN2, IFITM3, KPNA1, PDE6A
